Organism: Homo sapiens
Source: UniBind robust binding sites (part 3 of 6)
Method: ChIP-seq peaks with a well-placed motif match, within 1000 bases of a transcription start site; from most of the collection's experiments

Genes with a site, most supported first, continued:
BEX4, TCEAL8, TCEAL9, SLC25A53, FAM199X, MORC4, ENSG00000289923, MID2, PSMD10, ATG4A, ALG13, AMOT, PLS3, WDR44, DOCK11, IL13RA1, UBE2A, LAMP2, CUL4B, CHCHD2P1, XIAP, STAG2, ENSG00000232412, UTP14A, ELF4,
RAP2C, RAP2C-AS1, RTL8B, RTL8C, RTL8A, SMIM10L2B, ZNF449, ZNF75D, HTATSF1, ENSG00000291054, ATP11C, FMR1, FMR1-AS1, ENSG00000274086, IDS, EOLA1-DT, EOLA2, EOLA2-DT, MTM1, TREX2, HAUS7, ENSG00000260081, CCNQ, SLC6A8, ABCD1,
BCAP31, SRPK3, IDH3G, SSR4, HCFC1, TMEM187, MECP2, TKTL1, FLNA, EMD, RPL10, AC245140.2, ATP6AP1, ATP6AP1-DT, UBL4A, SLC10A3, G6PD, IKBKG, FUNDC2, VAMP7, NOC2L, AL645608.7, AGRN, ENSG00000217801, AL645608.8,
AL139287.1, CCNL2, MRPL20-AS1, MRPL20, ATAD3B, MIB2, AL691432.2, GNB1-DT, AL590822.1, MORN1, RER1, PEX10, PLCH2, ARHGEF16, CEP104, DFFB, C1orf174, LINC01134, KCNAB2, NPHP4, ICMT, ICMT-DT, AL031848.2, THAP3, PER3,
PARK7, GPR157, SPSB1, PIK3CD-AS2, CLSTN1, CTNNBIP1, TMEM274P, KIF1B, TARDBP, RNU5E-4P, PLOD1, MIR4632, AC254633.1, PRDM2, KAZN, TMEM51, TMEM51-AS1, TMEM82, NBPF1, BX284668.6, ENSG00000290122, UBR4, EMC1-AS1, SLC66A1, AKR7A2,
MICOS10, MICOS10-DT, ENSG00000270136, HTR6, VWA5B1, ECE1, RAP1GAP, ZBTB40, C1QC, LYPLA2, FUCA1, PNRC2, SRSF10, IFNLR1, GRHL3, STPG1, RCAN3, SYF2, AL031432.4, TMEM50A, MACO1, CNKSR1, CEP85, RPS6KA1, ENSG00000290006,
RPA2, EYA3, TAF12, AL360012.1, RNU11, GMEB1, ENSG00000289291, PTPRU, LINC01778, PUM1, SERINC2, AL354919.2, KPNA6, CCDC28B, IQCC, ENSG00000224066, AK2, ZNF362, ENSG00000233246, ZMYM4, NCDN, KIAA0319L, PSMB2, AGO1, MNMIP1,
AL596257.1, YRDC, C1orf122, MTF1, INPP5B, AL354702.2, CAP1, ENSG00000288955, EBNA1BP2, CFAP57, MIR6733, PTPRF, DPH2, B4GALT2, DMAP1, GPBP1L1, MAST2, DMBX1, MKNK1, ATPAF1, STIL, TRABD2B, SPATA6, ENSG00000290102, EPS15-AS1,
CPT2, MAGOH, MAGOH-DT, LRP8, ENSG00000225675, SSBP3, PCSK9, OMA1, AL035411.3, LINC02777, FGGY, HSD52, DOCK7, DOCK7-DT, LINC00466, FOXD3, FOXD3-AS1, DNAJC6, ENSG00000290094, LEPR, LEPROT, WLS, ZRANB2, ZRANB2-DT, LRRIQ3,
FPGT, FPGT-TNNI3K, ACADM, ENSG00000230863, FUBP1, ADGRL2, PRKACB, ENSG00000271576, AC092807.3, LMO4, LRRC8D, ENSG00000272931, ENSG00000225446, LINC02609, EPHX4, ENSG00000289483, RPAP2, GLMN, GFI1, EVI5, DIPK1A, ENSG00000289544, DR1, ENSG00000223745, FNBP1L,
MIR760, AL049796.1, F3, ENSG00000288736, CNN3, ENSG00000235501, RTCA, ENSG00000224616, S1PR1, ENSG00000225938, SLC25A24, AL359258.2, ENSG00000280186, AMPD2, GSTM4, KCNA2, LRIF1, AL360270.3, CSDE1, TSPAN2, IGSF3, TRIM45, ZNF697, SEC22B, RNVU1-4,
SRGAP2C, RUMY2, RNVU1-15, NBPF20, LIX1L-AS1, RBM8A, ENSG00000280778, ENSG00000289565, AC243547.2, POLR3GL, ANKRD34A, ENSG00000287978, RNVU1-8, ACP6, NOTCH2NLB, ENSG00000286185, NOTCH2NLC, BOLA1, H2AC21, PLEKHO1, CIART, ENSG00000289041, ADAMTSL4, ENSA, LOC112268239,
TMOD4, PSMD4, CGN, TUFT1, AL365436.2, INTS3, GATAD2B, LOC101928059, CHRNB2, LOC107985206, PMVK, AL451085.1, PBXIP1, ENSG00000289103, ADAM15, EFNA4, EFNA4-EFNA3, TRIM46, KRTCAP2, GBA1, HCN3, MSTO1, DAP3, YY1AP1, SLC25A44,
PMF1, PMF1-BGLAP, GLMP, TSACC, CCT3, ENSG00000288835, IQGAP3, PRCC, INSRR, DUSP23, IGSF8, PEA15, PEX19, VANGL2, DEDD, NOS1AP, UHMK1, ALDH9A1, ENSG00000215838, UCK2, TMCO1, FAM78B, KIFAP3, PRRC2C, PRDX6,
PRDX6-AS1, ZBTB37, GAS5, C1orf220, CEP350, AL353708.1, RNF2, SWT1, TRMT1L, ENSG00000273004, TMEM9, NAV1, MIR5191, IPO9, IPO9-AS1, ADIPOR1, AL592146.2, LRRN2, DSTYK, NUAK2, CR2, CD46, DTL, INTS7, PACC1,
BATF3, RPS6KC1, PTPN14, C1orf115, HLX, HLX-AS1, ENSG00000289142, LINC02817, DUSP10, BROX, DEGS1, WDR26, C1orf35, IBA57-DT, RNF187, ENSG00000279306, RAB4A, RAB4A-AS1, NUP133, ENSG00000223635, URB2, TAF5L, ENSG00000223393, FAM89A, TSNAX,
TSNAX-DT, TSNAX-DISC1, ENSG00000287856, NTPCR, SLC35F3, GNG4, GPR137B, CEP170, SDCCAG8, AHCTF1, LINC02897, ZNF692, ZNF692-DT, RBM17, SFMBT2, ENSG00000278982, GATA3-AS1, MCM10, PHYH, SEPHS1, ENSG00000289585, FAM107B, DCLRE1C, MEIG1, ACBD7,
NMT2, PTER, NSUN6, PLXDC2, LOC124902388, MIR1915HG, AL358780.1, PIP4K2A, MSRB2, ENSG00000286924, C10orf67, C10orf67-AS1, OTUD1, AL512603.2, ENSG00000279029, PDSS1, SELENOOLP, ENSG00000279212, SVIL, MAP3K8, AL590068.1, ENSG00000289412, ARHGAP12, CCDC7, ENSG00000286409,
CCNY, ENSG00000271335, ZNF37BP, DEPP1, ENSG00000254929, OGDHL, ASAH2B, AL589794.2, PRKG1, PRKG1-AS1, DKK1, RHOBTB1, LOC107984236, RTKN2, REEP3, AC022387.2, ENSG00000228065, STOX1, KIFBP, TSPAN15, COL13A1, TYSND1, PPA1, LRRC20, VSIR,
DDIT4, MCU, ECD, FAM149B1, BMS1P4-AGAP5, GLUD1P3, BMS1P4, ENSG00000290737, POFUT4, ENSG00000279689, NDST2, ENSG00000272916, AP3M1, SAMD8, COMTD1, ZNF503, ZNF503-AS2, ENSG00000272692, AC012560.1, TMEM254, ENSG00000230091, LINC00857, TSPAN14, LINC00858, MINPP1,
MIR4678, ENSG00000286445, PTEN, PANK1, HECTD2, CPEB3, MARCHF5, IDE, KIF11, EXOC6, PAWRP1, PDLIM1, SORBS1, LOC112268065, UBTD1, GOT1, GOT1-DT, HIF1AN, SEMA4G, SFXN3, PDZD7, AC010789.2, GBF1, ACTR1A, TAF5,
PDCD11, ATP5MK, CALHM2, SH3PXD2A, STN1, GSTO1, ADD3, LOC105378482, SHOC2, BBIP1, NHLRC2, DCLRE1A, ATRNL1, GFRA1, MIR3663HG, MIR3663, PDZD8, RAB11FIP2, CASC2, NANOS1, MCMBP, WDR11, WDR11-DT, FGFR2, PLEKHA1,
C10orf88, PSTK, AL357127.1, EDRF1, EDRF1-DT, AL158835.2, PPP2R2D, BNIP3, LINC02870, AL592071.1, TUBGCP2, ZNF511, ZNF511-PRAP1, ECHS1, BET1L, RIC8A, PTDSS2, LOC124906938, RASSF7, LMNTD2, PHRF1, CEND1, AP006621.1, CD151, CD81,
CD81-AS1, KCNQ1OT1, CDKN1C, OSBPL5, ART5, RRM1, APBB1, RRP8, ILK, AC091564.2, TPP1, AC091564.6, LMO1, SBF2-AS1, SBF2, ADM, AC124276.1, BTBD10, AC021269.3, ENSG00000256206, PDE3B, NUCB2, KCNC1, SERGEF, ZDHHC13,
SVIP, AC006299.1, KIF18A, METTL15, RCN1, DEPDC7, C11orf91, CD59, FBXO3, LINC02722, CAPRIN1, ABTB2, CAT, PAMR1, FJX1, ALKBH3, ENSG00000246250, TP53I11, MAPK8IP1, PHF21A, AC116021.1, ENSG00000289990, DGKZ, CHRM4, ARFGAP2,
SLC39A13, SLC39A13-AS1, RTN4RL2, TIMM10, CLP1, MED19, TMX2, TMX2-CTNND1, ENSG00000255139, OSBP, STX3, MRPL16, CCDC86, AP000777.2, TMEM132A, ENSG00000256196, LRRC10B, MIR4488, TMEM258, FEN1, MIR611, FADS3, FTH1, ENSG00000279491, BSCL2,
HNRNPUL2, HNRNPUL2-BSCL2, STX5, STX5-DT, SPINDOC, DNAJC4, VEGFB, AP001453.1, PLCB3, CATSPERZ, PRDX5, NRXN2, SF1, ENSG00000269038, MAP4K2, MEN1, GPHA2, SNX15, MRPL49, FAU, SPDYC, ENSG00000289883, AP000769.2, SCYL1, FAM89B,
ENSG00000290026, MAP3K11, PCNX3, CCDC85B, SF3B2, RAB1B, AP001107.3, ENSG00000289560, PELI3, KDM2A, AP001885.2, TMEM134, PITPNM1, CDK2AP2, ENSG00000289343, UNC93B1, FGF19, DHCR7, DHCR7-DT, NADSYN1, CLPB, PDE2A, FAM168A, RAB6A, AP002770.1,
LIPT2, LIPT2-AS1, ARRB1, SERPINH1, LRRC32, CAPN5, AQP11, AAMDC, PRCP, RAB30, RAB30-DT, ANKRD42, ANKRD42-DT, CCDC90B, ENSG00000255234, TMEM126A, CREBZF, CCDC89, EED, ENSG00000288809, CTSC, LOC101929174, TAF1D, BKGD, ENSG00000284057,
CWC15, KDM4D, CEP126, TMEM123, TMEM123-DT, WTAPP1, DYNC2H1, C11orf65, ZC3H12C, FDX1, DIXDC1, PIH1D2, NKAPD1, BCO2, LINC02762, HTR3A, AP003174.1, SIDT2, TAGLN, FXYD6, FXYD6-FXYD2, SCN4B, PHLDB1, ENSG00000255239, BCL9L,
RN7SL688P, RPS25, TRAPPC4, ENSG00000283704, HYOU1, VPS11, LOC124902769, H2AX, C2CD2L, AP001360.3, AP001360.1, OAF, TBCEL, SC5D, JHY, BSX, GRAMD1B, ROBO3, CCDC15, CCDC15-DT, PKNOX2, PKNOX2-DT, CDON, KCNJ5-AS1, GLB1L3,
FKBP4, ENSG00000256030, FOXM1, RHNO1, TSPAN9, ENSG00000291189, PARP11, DYRK4, CD9, SCNN1A, NOP2, ING4, AC125494.1, AC125494.3, USP5, C12orf57, RNU7-1, U47924.2, LPCAT3, FOXJ2, LRP6, CREBL2, GPRC5A, STRAP, EPS8,
RECQL, GOLT1B, KCNJ8, DNAI7, ETFRF1, AC087239.1, ENSG00000289928, PPFIBP1, MRPS35, ENSG00000256377, CCDC91, AC022364.1, ERGIC2, FLJ13224, RESF1, ENSG00000255760, BICD1, BICD1-AS1, FGD4, DNM1L, PKP2, CNTN1, GXYLT1, PRICKLE1, NELL2,
DBX2, ENSG00000257319, ENSG00000289229, ARID2, SLC38A2, SLC38A4-AS1, SENP1, PFKM, ASB8, KANSL2, DDX23, ARF3, ENSG00000272822, WNT10B, KMT2D, LMBR1L, TUBA1A, ENSG00000291295, MCRS1, PRPF40B, FMNL3, BCDIN3D, SMARCD1, CSRNP2, POU6F1,
SLC4A8, SLC4A8-AS1, SCN8A, ACVRL1, ATG101, EIF4B, SPRYD3, SP1, ATP5MC2, HOTAIR, ENSG00000251151, ENSG00000273049, ENSG00000273046, AC012531.1, LINC02381, ENSG00000289854, ORMDL2, SARNP, SUOX, IKZF4, PA2G4, ZC3H10, MYL6B, SMARCC2, AC073896.4,
PTGES3, LRP1, R3HDM2, R3HDM2-DT, LOC124902947, PIP4K2C, ARHGEF25, OS9, AGAP2-AS1, TSPAN31, MARCHF9, ATP23, SLC16A7, MIRLET7IHG, AC048341.2, MIRLET7I, LINC01465, PPM1H, RXYLT1, XPOT, GNS, ENSG00000288591, LOC124902953, AC026124.2, MSRB3,
LINC02454, TMBIM4, ENSG00000228144, DYRK2, RAP1B, ENSG00000289173, YEATS4, FRS2, RAB3IP-DT, CNOT2, PRANCR, ZFC3H1, THAP2, RAB21, PHLDA1, ENSG00000257839, OSBPL8, ENSG00000257526, ZDHHC17, AC124784.1, E2F7, SYT1, ENSG00000257191, METTL25, CCDC59,
AC091214.1, RLIG1, DUSP6, AC010201.3, GALNT4, ENSG00000270344, CEP83, CEP83-DT, NDUFA12, NR2C1, VEZT, FGD6, NEDD1, ANKS1B, AC078916.1, SCYL2, DEPDC4, ANO4, CHPT1, CHST11, WASHC4, NUAK1, POLR3B, CRY1, AC078929.1,
PRDM4, SVOP, ENSG00000279630, UNG, KCTD10, UBE3B, GLTP, AC007834.1, GIT2, ANKRD13A, ENSG00000280426, C12orf76, IFT81, ATP2A2, ENSG00000289311, PHETA1, LINC02356, MAPKAPK5, MAPKAPK5-AS1, ENSG00000292259, PTPN11, CFAP73, PLBD2, RBM19, MED13L,
LINC00173, SPRING1, RNFT2, ENSG00000290033, VSIG10, PEBP1, CIT, GCN1, COQ5, ACADS, CAMKK2, ORAI1, MLXIP, DIABLO, VPS33A, ENSG00000256861, CLIP1, ARL6IP4, RILPL1, TMED2, ENSG00000247373, AC068790.6, SCARB1, STX2, RAN,
EP400, AC137590.2, FBRSL1, ANKLE2, ZNF84, ZNF84-DT, ZNF268, ZMYM5, AL355001.2, ZMYM2, IFT88, LOC105370103, MIPEP, PCOTH, SPATA13, RPL21, ENSG00000234772, ENSG00000275294, RASL11A, MTIF3, ENSG00000289827, GSX1, SLC7A1, UBL3, HSPH1,
FRY, BRCA2, ZAR1L, DCLK1, CCNA1, PROSER1, NHLRC3, LHFPL6, RGCC, AL162713.2, CCDC122, LACC1, ENSG00000226519, SMIM2-AS1, GTF2F2, AL138963.4, ZC3H13, CPB2-AS1, ESD, RB1, RB1-DT, RCBTB2, AL157813.1, ENSG00000289900, TRIM13,
MIR3613, AL158195.1, FAM124A, ENSG00000279677, THSD1, DIS3, PIBF1, UCHL3, ENSG00000261553, KCTD12, EDNRB, OBI1-AS1, RBM26, RBM26-AS1, ENSG00000289878, TGDS, DNAJC3, DNAJC3-DT, RAP2A, AL442067.3, IPO5, ENSG00000203441, ZIC5, EFNB2, IRS2,
ING1, ANKRD10, AL442128.2, ARHGEF7, AL353704.1, TUBGCP3, ADPRHL1, TMEM255B, ANG, RNASE4, ENSG00000259171, ZNF219, RBM23, ENSG00000237054, HAUS4, MIR4707, ENSG00000280129, RNF212B, BCL2L2-PABPN1, EMC9, IRF9, TINF2, ENSG00000289979, RABGGTA, AL096870.6,
AL096870.8, DHRS1, NOP9, SDR39U1, ENSG00000258744, ARHGAP5, ENSG00000258655, CFL2, BAZ1A, BAZ1A-AS1, SRP54, ENSG00000258704, ENSG00000151327, RALGAPA1, DORIP1, ENSG00000258633, PRPF39, PRPF39-DT, RPL36AL, MGAT2, POLE2, KLHDC2, SOS2, TRIM9, FERMT2,
AL352979.4, AL365295.1, BMP4, ARID4A, PSMA3-AS1, DACT1, JKAMP, L3HYPDH, AL049874.3, MNAT1, TRMT5, SLC38A6, ZBTB25, ZBTB1, HSPA2, FNTB, ARG2, RDH11, ZFYVE26, MED6, ENSG00000133961, PNMA1, PTGR2, ENSG00000258653, BBOF1,
ABCD4, ACYP1, ZC2HC1C, FOS, ENSG00000259687, ENSG00000289918, JDP2, ENSG00000259319, IFT43, VASH1, SPTLC2, NRXN3, ZC3H14, TTC8, NRDE2, OTUB2, C14orf132, EVL, AL118558.3, ENSG00000289482, DYNC1H1, MOK, ANKRD9, TRMT61A, ENSG00000260285,
ZFYVE21, XRCC3, PPP1R13B, PPP1R13B-DT, INF2, TEX22, CRIP2, CRIP1, ARHGAP11B-DT, ARHGAP11B, MTMR10, SLC12A6, LPCAT4, AQR, SPRED1, BMF, CCDC9B, CCDC32, MGA, JMJD7-PLA2G4B, JMJD7, AC020659.2, PLA2G4E-AS1, SNAP23, CDAN1,
LCMT2, MAP1A, GOLM2, ENSG00000289277, EIF3J, EIF3J-DT, AC051619.6, SECISBP2L, USP8, DMXL2, TMOD3, MAPK6, MAPK6-DT, LINC03065, TCF12, ENSG00000285253, TCF12-DT, ADAM10, ENSG00000286897, RNF111, CCNB2, GTF2A2, ENSG00000259498, RAB8B, CLPX,
PARP16, RNU5B-1, DPP8, DIS3L, DIS3L-AS1, CLN6, ENSG00000260007, GLCE, PAQR5, PAQR5-DT, LRRC49, THSD4, CT62, NEO1, ULK3, FAM219B, RPP25, PRMT2IP, PTPN9, AC105020.6, SNX33, ETFA, AC090181.2, LINGO1, CIB2,
IREB2, CHRNA5, LOC646938, MESD, LOC128071545, C15orf40, ENSG00000288850, ENSG00000254779, LOC105370947, LOC105371031, TICRR, AP3S2, NGRN, ENSG00000275674, ZNF774, CRTC3, FURIN, UNC45A, RGMA, NR2F2-AS1, POLR3K, SNRNP25, MPG, METTL26, RHOT2,
RHBDL1, STUB1, STUB1-DT, ANTKMT, CIAO3, MSLN, LMF1, UBE2I, AC120498.9, BAIAP3, CRAMP1, IFT140, MAPK8IP3, SPSB3, NUBP2, NDUFB10, ZNF598, NTHL1, TSC2, E4F1, TEDC2, ENSG00000260874, TEDC2-AS1, ATP6V0C, ENSG00000259784,
LOC101929566, FLYWCH2, TNFRSF12A, LOC124903629, ZNF213-AS1, ZNF200, TIGD7, ZNF75A, NAA60, IFT38, SLX4, GLIS2, VASN, CORO7-PAM16, CORO7, CDIP1, UBALD1, EEF2KMT, ZC3H7A, AC010654.1, CPPED1, MRTFB, MIR193B, NDE1, MARF1,
MIR484, ARL6IP1, ENSG00000260342, ENSG00000259925, THUMPD1, REXO5, ERI2, LDAF1, DNAH3, CRYM, ENSG00000283421, RRN3P1, MOSMO, AC092119.3, GGA2, UBFD1, EARS2, PALB2, DCTN5, KDM8, CLN3, ENSG00000261832, ATXN2L, AC145285.3, AC133550.2,
RABEP2, ENSG00000280607, ENSG00000281348, CDIPT, CDIPTOSP, AC120114.2, DOC2A, YPEL3, YPEL3-DT, MAPK3, TBC1D10B, RNU7-61P, ZNF747, ZNF747-DT, ENSG00000261459, RNF40, CFAP119, AC135048.2, CTF1, CTF2P, ENSG00000261487, STX4, AC135050.3, VKORC1, ENSG00000255439,
AC135050.5, AC026471.4, HDIP1, GPT2, ZNF423, CYLD, CYLD-AS1, MIR3181, SALL1, LOC105371256, RPGRIP1L, FTO, OGFOD1, NUDT21, NUP93, NUP93-DT, HERPUD1, PLLP, CCDC102A, KATNB1, KIFC3, CNOT1, TK2, DYNC1LI2, DYNC1LI2-DT,
PHAF1, NOL3, FBXL9P, TMEM208, SLC9A5, PLEKHG4, LRRC36, KCTD19, TPPP3, ACD, PARD6A, TSNAXIP1, RANBP10, THAP11, ENSG00000261884, ZFP90, UTP4, CHTF8, DERPC, NFAT5, MIR1538, PDXDC2P-NPIPB14P, PDXDC2P, ENSG00000290709, DDX19B,
AC012184.1, ST3GAL2, COG4, SF3B3, MTSS2, CMTR2, LOC102723786, AP1G1, AC009053.2, PDPR2P, WDR59, BCAR1, ENSG00000291051, MON1B, NUDT7, WWOX, C16orf46, ENSG00000245059, ENSG00000197943, MPHOSPH6, ENSG00000261029, HSBP1, CDH13-AS2, ENSG00000288849, ZDHHC7,
GINS2, COX4I1, EMC8, FENDRR, MTHFSD, FLJ30679, SLC7A5, CYBA, SNAI3, RNF166, ENSG00000224888, ENSG00000197912, CHMP1A, SPATA33, CDK10, LINC02166, VPS9D1, ZNF276, SPIRE2, MC1R, VPS53, GLOD4, MRM3, AC087392.5, TIMM22,
YWHAE, PRPF8, AC130343.2, SGSM2, TSR1, ENSG00000289388, PAFAH1B1, EMC6, TAX1BP3, HASPIN, ZZEF1, CYB5D2, UBE2G1, SMTNL2, AC091153.4, KIF1C, INCA1, NUP88, RPAIN, DHX33, ENSG00000262099, BCL6B, ELP5, CTDNEP1, ENSG00000224647,
NLGN2, TMEM256, ENSG00000262481, FGF11, SAT2, KDM6B, ENSG00000288748, ENSG00000288929, CNTROB, TRAPPC1, ALOXE3, PFAS, SLC25A35, ARHGEF15, HS3ST3A1, FLCN, ENSG00000264187, COPS3, RASD1, PEMT, AC020558.1, FLII, SACK1G, AKAP10, SPECC1,
DHRS7B, TMEM11, TMEM11-DT, AC068418.1, TNFAIP1, IFT20, SUPT6H, SDF2, TP53I13, ENSG00000290082, CORO6, AC104564.2, EFCAB5, ENSG00000290928, CRLF3, TEFM, NF1, MIR4733HG, MIR4733, PSMD11, RAD51D, TAF15, AC015849.2, RDM1, SYNRG,
AC243585.2, AC243571.2, DDX52, NPEPPSP1, SRCIN1, RPL23, SNORA21, LASP1, STARD3, PNMT, GRB7, RAPGEFL1, KRT15, HAP1, CNP, HSPB9, ATP6V0A1, HSD17B1-AS1, MLX, TUBG1, RETREG3, AC100793.2, CNTNAP1, CCR10, CNTD1,
COA3, PTGES3L-AARSD1, RUNDC1, PTGES3L, RND2, NBR1, ENSG00000267002, LOC124904138, ARL4D, ETV4, TMEM101, G6PC3, RUNDC3A, SLC25A39, LOC124904009, FZD2, DBF4B, ARHGAP27, ENSG00000291175, MAPT, WNT3, NPEPPS, CDK5RAP3, SNX11, HOXB4,
MIR10A, HOXB-AS3, ENSG00000244649, LINC03057, HOXB13, CALCOCO2, ATP5MC1, ZNF652, ZNF652-AS1, PHB1, NXPH3, KAT7, PDK2, H1-9P, TMEM92, XYLT2, LRRC59, SPATA20, LUC7L3, AC005920.1, AC005920.3, NOG, SCPEP1, SRSF1, ENSG00000266086,
ENSG00000289147, YPEL2, WFDC21P, TBX2, AC005746.2, ENSG00000267280, LINC02875, INTS2, MED13, ENSG00000289293, TLK2, MRC2, LOC107985020, CCDC47, DDX42, TCAM1P, TEX2, SMURF2, AXIN2, PRKCA, C17orf58, AC005332.4, ENSG00000290793, SLC16A6, ARSG,
ABCA5, ENSG00000228639, LINC01152, COG1, MRPL58, JPT1, SUMO2, NUP85, SLC25A19, MIR3678, SMIM5, UBALD2, SPHK1, ENSG00000267737, SOCS3, SOCS3-DT, CYTH1, C1QTNF1, AC116025.2, AC087741.2, SLC26A11, SGSH, RNF213, NPTX1, ENSG00000280351,
BAIAP2, BAIAP2-DT, HGS, ARL16, PYCR1, RAC3, FASN, SLC16A3, UTS2R, FOXK2, RAB40B, ENSG00000289945, THOC1, ENSG00000263884, EPB41L3, LAMA1, TWSG1, TWSG1-DT, AP005432.2, CHMP1B, PSMG2, SPIRE1, ESCO1, SNRPD1, AC027449.1,
CABLES1, LAMA3, IMPACT, AC090206.1, AQP4, AC009831.1, ASXL3, ENSG00000267642, ZNF396, MOCOS, COSMOC, FHOD3, EPG5, KATNAL2, HDHD2, MBD1, ENSG00000289868, MBD2, POLI, ENSG00000277324, LOC105372126, ATP8B1-AS1, TIMM21, FBXO15, CYB5A,
ATP9B, CTDP1, CTDP1-DT, AC068473.5, TXNL4A, RBFA, AC090360.1, C2CD4C, TPGS1, ENSG00000266933, MED16, RNU6-9, ATP5F1D, FAM174C, RPS15, MEX3D, REXO1, AC012615.4, CSNK1G2, OAZ1, ENSG00000273734, SPPL2B, LSM7, SLC39A3, ENSG00000267001,
FZR1, CACTIN, MATK, EEF2, ZBTB7A, CHAF1A, UBXN6, PLIN5, TIPE1, CATSPERD, LONP1, ENSG00000289543, MLLT1, KHSRP, TNFSF9, TRIP10, ARHGEF18, ENSG00000267852, STXBP2, AC008763.1, EVI5L, ZNF562, FBXL12, LOC124900430, RPL10P15,
UBL5, OLFM2, COL5A3, MIR4322, S1PR2, MRPL4, ICAM5, RAVER1, AC114271.1, TYK2, CDC37, MIR1181, S1PR5, KANK2, DOCK6, SWSAP1, AC024575.1, ELAVL3, ZNF441, TNPO2, MAST1, CALR, RAD23A, MRI1, ENSG00000267519,
PALM3, ENSG00000141858, PRKACA, ASF1B, ADGRL1, PTGER1, TECR, MIR639, NDUFB7, AKAP8, AC005785.1, AKAP8L, MIR1470, CYP4F3, TPM4, AP1M1, AC020911.3, EPS15L1, ENSG00000289330, C19orf44, CALR3, TMEM38A, USE1, ANKLE1, MRPL34,
MVB12A, AC010319.3, SLC27A1, CCDC124, GDF15, SSBP4, CILP2, AC008507.2, CEP89, FAAP24, RHPN2, CEBPA, CEBPA-DT, CEBPG, PDCD2L, GRAMD1A, ENSG00000269303, FXYD7, PROSER3, ALKBH6, ENSG00000248101, LOC101927572, ZNF790, ZNF345, ENSG00000291239,
DPF1, C19orf33, ENSG00000267375, FBXO27, PAF1, MED29, AKT2, SERTAD1, AC010271.2, SHKBP1, SNRPA, ACTMAP, EGLN2, CYP2T1P, TGFB1, B9D2, B3GNT8, ZNF526, ZNF575, ETHE1, ZNF428, SMG9, ZNF283, ZNF180, PVR,
APOE, AC011481.1, GEMIN7, PPP1R37, MARK4, KLC3, PPP1R13L, PPM1N, MIR330, QPCTL, SNRPD2, ENSG00000279407, SIX5, IRF2BP1, HIF3A, ENSG00000279161, AC008622.2, AP2S1, INAFM1, SLC8A2, KDELR1, CYTH2, LOC105372430, SACK1E, RPL18,
NUCB1, C19orf73, AC011450.1, GFY, FLT3LG, ENSG00000273189, RPS11, PRR12, PRMT1, TSKS, MED25, PTOV1, PTOV1-AS1, ATF5, C19orf48P, KLK1, ENSG00000267905, PPP2R1A, TMC4, MBOAT7, RPS9, AC245052.1, LENG8-AS1, LENG8, EPS8L1,
AC010327.8, SYT5, COX6B2, TMEM190, UBE2S, NAT14, SSC5D, ZNF784, ZNF444, ZNF470, ZNF470-DT, ZNF416, ZNF497, ENSG00000252211, ENSG00000268230, ENSG00000269054, ZNF324, TRIM28, RN7SL525P, ENSG00000223751, LINC01115, COLEC11, AC093904.1, ADAM17, ENSG00000271855,
PDIA6, FLJ33534, CIMIP5, SLC66A3, E2F6, RDH14, ENSG00000223734, PUM2, HS1BP3, ATAD2B, UBXN2A, ADCY3, DNMT3A, ENSG00000289567, GAREM2, SELENOI, ADGRF3, OST4, KHK, MPV17, IFT172, BABAM2, RBKS, ENSG00000227938, MEMO1,
SLC30A6, SLC30A6-DT, YIPF4, BIRC6, LTBP1, ENSG00000119812, CRIM1, SULT6B1, PRKD3-DT, CYP1B1, CYP1B1-AS1, GEMIN6, MAP4K3, MAP4K3-DT, EML4, MTA3, PREPL, CAMKMT, SRBD1, PRKCE, TTC7A, MCFD2, ENSG00000273269, ACYP2, SPTBN1,
EML6, RPS27A, CLHC1, PPP4R3B-DT, PPP4R3B, VRK2, AC068193.1, PAPOLG, PUS10, PEX13, COMMD1, TMEM17, EHBP1, LGALSL, ENSG00000223935, ENSG00000226756, CEP68, NFU1, AAK1, GMCL1, PCBP1, PCBP1-AS1, C2orf42, TIMCC, AC022201.2,
TEX261, LOC105374796, ENSG00000258881, PAIP2B, PRADC1, DGUOK, TET3, AC073046.1, DCTN1, SEMA4F, HK2-DT, SUCLG1, ENSG00000289076, TCF7L1, TGOLN2, ENSG00000290110, PARTICL, MAT2A, TMEM150A, IMMT, AC009309.1, KDM3A, RNF103, KRCC1, EIF2AK3,
RPIA, MRPS5, ZNF514, TMEM127, CIAO1, VWA3B, LIPT1, ENSG00000273155, REV1, ENSG00000289077, MAP4K4, UXS1, LIMS1, CCDC138, BCL2L11, MERTK, CKAP2L, PAX8-AS1, ENSG00000234997, CCDC93, ENSG00000279227, INSIG2, TMEM177, RALB, MAP3K2,
MAP3K2-DT, IWS1, POLR2D, AMMECR1L, UGGT1, ENSG00000289982, FAM168B, GPR39, R3HDM1, ZRANB3, UBXN4, QTMAN, ACVR2A, MMADHC, MMADHC-DT, PRPF40A, WDSUB1, MIR4785, UBR3, GAD1, GORASP2, TLK1, HAT1, PDK1, ENSG00000225205,
CDCA7, ENSG00000289296, OLA1, AC079305.3, HNRNPA3, MIR4444-1, NCKAP1, NUP35, ITGAV, NEMP2, NEMP2-DT, NAB1, AC006460.2, AC005540.1, HECW2, PGAP1, ANKRD44, ENSG00000225979, SATB2-AS1, FTCDNL1, TYW5, MAIP1, SGO2, TMEM237, AC007279.2,
ALS2, BMPR2, AC064836.3, FAM117B, RAPH1, ADAM23, METTL21A, CCNYL1, FN1, ENSG00000230695, XRCC5, LOC124906119, CDK5R2, CNPPD1, ENSG00000290093, RETREG2, AC068946.3, AC114803.1, DNPEP-AS1, GMPPA, AC053503.5, ACSL3, AGFG1, DNER, TRIP12,
FBXO36, ENSG00000235013, PSMD1, NUCLEOLIN, ENSG00000289018, NPPC, EFHD1, GIGYF2, USP40, LRRFIP1, ESPNL, GPC1, DTYMK, SOX12, FAM110A, SNPH, NSFL1C, STK35, SNRPB, PTPRA, ITPA, ENSG00000289494, SLC4A11, AL109976.1, DNAAF9,
ATRN, ADISSP, CDC25B, RNF24, PCNA, GPCPD1, JAG1, RRBP1, SEC23B, INSM1, RALGAPA2, ENSG00000234832, CST3, ACSS1, ENTPD6, FRG1BP, ENSG00000289875, BCL2L1, ASXL1, DNMT3B, ZNF341, LOC124904890, DYNLRB1, PIGU, TP53INP2,
MYH7B, GSS, TRPC4AP, NORAD, AAR2, DSN1, RBL1, AL136172.1, MANBAL, AL109614.1, BLCAP, SACK1D, ZHX3, LPIN3, SRSF6, ENSG00000288000, UBE2C, CTSA, NEURL2, PCIF1, AL162458.1, ZNF335, SLC12A5-AS1, SULF2, PREX1,
CSE1L, CSE1L-DT, STAU1, SLC9A8, PEDS1-UBE2V1, PEDS1, CEBPB, CEBPB-AS1, ZNF217, TFAP2C, GNAS, NELFCD, ENSG00000285091, ATP5F1E, ENSG00000289837, PPP1R3D, FAM217B, LSM14B, MTG2, ENSG00000289537, CABLES2, OGFR, OGFR-AS1, ENSG00000272259, YTHDF1,
NKAIN4, ARFGAP1, GMEB2, MHENCR, TNFRSF6B, ENSG00000279610, ENSG00000268858, USP25, BTG3, C21orf91, MRPL39, ATP5PF, GABPA, HEMK2, CCT8, TIAM1, SCAF4, HUNK, MIS18A, SYNJ1, PAXBP1, EPCIP-AS1, OLIG1, DNAJC28, SLC5A3,
MRPS6, ENSG00000272657, SETD4, ENSG00000236677, CBR1, ENSG00000289001, CBR3, GET1, ENSG00000227406, BACE2, MIR3197, ENSG00000227702, PRDM15, ZBTB21, ZNF295-AS1, RSPH1, RSPH1-DT, AP001628.2, WDR4, HSF2BP, RRP1B, PDXK, CSTB, AATBC, ENSG00000288593,
CFAP410, AP001062.2, LRRC3, LRRC3-DT, UBE2G2, ENSG00000236519, ADARB1, COL6A1, ENSG00000289511, IL17RA, TMEM121B, LINC01664, HDHD5, HDHD5-AS1, ATP6V1E1, PEX26, AC016027.1, ENSG00000288683, DGCR2, SLC25A1, SEPTIN5, GP1BB, COMT, TANGO2, RTN4R,
MED15, TMEM191A, CRKL, P2RX6, ENSG00000284130, GNAZ, DERL3, CABIN1, ADORA2A, LRRC75B, CRYBB2P1, TFIP11, TFIP11-DT, Z99774.1, MIATNB, ENSG00000275942, ENSG00000276991, ENSG00000227838, TTC28, HSCB, CHEK2, THOC5, TBC1D10A, RNF215, MTFP1,
SEC14L4, SLC35E4, SMTN, AC005005.3, DEPDC5, YWHAH-AS1, Z95114.4, MIR6819, TXN2, FOXRED2, EIF3D, CARD10, CDC42EP1, LGALS1, H1-0, GCAT, POLR2F-AS1, PLA2G6, KDELR3, CBY1, FAM227A, CBX6, APOBEC3B, CBX7, LOC124905119,
ENSG00000261202, SGSM3, RBX1, DESI1, XRCC6, MIR33A, NAGA, Z99716.2, LINC01315, SERHL2, POLDIP3, Z93241.1, RNU12, ARFGAP3, TTLL1, BIK, TSPO, SCUBE1-AS2, SCUBE1, PARVB, NUP50, NUP50-DT, KIAA0930, LOC124905134, ENSG00000197182,
ENSG00000288754, TRCR1, PIM3, TRABD-AS1, HDAC10, MAPK12, MAPK11, MAPK8IP2, ARSA, ENSG00000289244, ENSG00000251322, SETMAR, BHLHE40-AS1, AC026202.2, TADA3, ARPC4, ARPC4-TTLL3, RPUSD3, JAGN1, BRK1, ATG7, VGLL4, MKRN2, CAND2, IQSEC1,
HDAC11, HDAC11-AS1, CHCHD4, GRIP2, MRPS25, RBSN, ENSG00000289750, CAPN7, COL6A4P1, DPH3, OXNAD1, PLCL2, SGO1, ENSG00000231304, UBE2E2, UBE2E2-DT, ENSG00000223791, RPL15, THRB, ENSG00000228791, STT3B, ENSG00000288926, CRTAP, VILL, XYLB,
ENSG00000223797, ZNF621, HHATL, ENSG00000186448, ENSG00000233509, KIAA1143, KIF15, ZDHHC3, EXOSC7, LIMD1, SACM1L, ENSG00000230530, CCDC12, SMARCC1, NME6, ENSG00000289043, PLXNB1, CCDC51, TMA7, CELSR3, IP6K2, PRKAR2A, PRKAR2A-AS1, USP19, LAMB2,
USP4, BSN, BSN-DT, RNF123, MST1, INKA1, TRAIP, RBM5, LINC03143, DOCK3, MIR4787, RBM15B, RAD54L2, PARP3, RRP9, PCBP4, ABHD14A-ACY1, ABHD14A, ACY1, RPL29, ENSG00000285685, PPM1M, WDR82, PHF7, BAP1,
SEMA3G, ACTR8, APPL1, HESX1, ARF4, ENSG00000272146, AC137936.1, ABHD6, RPP14, HTD2, PTPRG, ATXN7, SCAANT1, ADAMTS9-AS2, MAGI1, UBA3, LOC124909396, ROBO2, VGLL3, LOC128031834, ARL13B, CRYBG3, ENSG00000282527, CLDND1, CLDND1-AS1,
TMEM45A, TFG, TRMT10C, BBX, LINC02044, USF3, QTRT2, CCDC191, AC092468.1, ARHGAP31-AS1, GOLGB1, ENSG00000288868, MIX23, KPNA1, LOC107984000, PARP9, DTX3L, CCDC14, KALRN, HEG1, SLC41A3, SLC41A3-AS1, MGLL, SEC61A1, EEFSEC,
ACAD9, ACAD9-DT, RAB6B, ANAPC13, CEP63, ENSG00000288700, STAG1-DT, ARMC8, MRAS, PIK3CB, COPB2, COPB2-DT, GK5, XRN1, ATR, PLS1, PCOLCE2, PLOD2, AGTR1, GYG1, HPS3, WWTR1, WWTR1-AS1, RNF13, PFN2,
MED12L, MBNL1, MBNL1-AS1, PLCH1, ENSG00000289409, AC092944.1, VEPH1, PPM1L, ENSG00000260572, AC069243.1, LRRC34, LRRIQ4, EIF5A2, AC061708.1, TBL1XR1, PIK3CA, PIK3CA-DT, FXR1, MCCC1, MCF2L2, DVL3, EIF4G1, SENP2, RPL39L, LOC102724877,
HES1, ENSG00000231770, LINC01972, LINC01968, LOC124909475, ACAP2, APOD, SDHAP2, UBXN7, RNF168, ENSG00000232065, MELTF, RPL35A, LMLN, ZNF721, PIGG, ATP5ME, MYL5, PCGF3, PCGF3-AS1, ENSG00000273179, AC147067.1, TACC3, TMEM129, NSD2,
NICOL1, ASPNAT, ZFYVE28, CFAP99, ADD1, TMEM128, ENSG00000289032, EVC, MAN2B2, S100P, ENSG00000279859, GRPEL1, ACOX3, ENSG00000258507, FAM86MP, AC105916.1, FGFBP1, LCORL, PI4K2B, ANAPC4, SMIM20, PGM2, KLHL5, UGDH, UGDH-AS1,
PDS5A, N4BP2, ENSG00000205794, SLC30A9, NFXL1, NIPAL1, CNGA1, TEC, KIT, SRD5A3, ENSG00000288695, CLOCK, ENSG00000272969, AASDH, ENSG00000269921, PAICS, PPAT, POLR2B, NOA1, YTHDC1, DCK, ANKRD17, ANKRD17-DT, PARM1, SCARB2,
FAM47E, ENSG00000289379, FRAS1, ANXA3, PAQR3, ENSG00000249307, ANTXR2, LIN54, COPS4, HPSE, NKX6-1, ARHGAP24, ENSG00000284968, SMARCAD1, SMARCAD1-DT, PDLIM5, EIF4E, AC019131.1, METAP1, DDIT4L, DDIT4L-AS1, SLC39A8, SEC24B, SEC24B-AS1, MCUB,
NEUROG2, SEC24D, QRFPR, TRPC3-AS1, HSPA4L, RAB33B, RAB33B-AS1, MGST2, GAB1, HHIP, HHIP-AS1, OTUD4, SMAD1, ENSG00000151611, ENSG00000288998, NR3C2, SH3D19, FHIP1A, FHIP1A-DT, TRIM2, ENSG00000288637, FSTL5, NAF1, KLHL2, DDX60,
SH3RF1, AADAT, GALNT7, GALNT7-DT, SAP30-DT, SAP30, WWC2, WWC2-AS2, LRP2BP, ANKRD37, UFSP2, CFAP96, CYP4V2, FLJ38576, SLC12A7, NSUN2, SRD5A1, CCT5, ATPSCKMT, DNAH5, OTULINL, ANKH, ENSG00000272057, RETREG1, AC022113.1,
PDZD2, MTMR12, TARS1, ENSG00000249572, AMACR, ENSG00000289791, SPEF2, NIPBL-DT, NIPBL, RICTOR, ENSG00000289196, TTC33, RPL37, OXCT1, ENSG00000248668, FBXO4, ENSG00000177738, ENSG00000251131, HMGCS1, EMB, ITGA2, NDUFS4, SLC38A9, DIMT1, IPO11,
SREK1, AC025442.1, SLC30A5, CCNB1, AC010273.2, MCCC2, ENSG00000285804, BTF3, ENSG00000272525, ARHGEF28, HEXB, ANKRD31, WDR41, AC108482.2, ARSB, HOMER1, TENT2, ANKRD34B, ATG10, RPS23, VCAN, TMEM161B, TMEM161B-DT, MEF2C, CETN3,
CETN3-AS1, ADGRV1, ARRDC3-AS1, NR2F1-AS1, NR2F1, SLF1, KIAA0825, AC025766.1, MCTP1, ARSK, SKIC3, RFESD, ELL2, AC104123.1, ERAP1, RIOK2, AC008883.3, TSLP, CAMK4, NREP, APC, DCP2, KCNN2, CCDC112, ATG12,
AP3S1, DTWD2, DMXL1, ENSG00000249494, PPIC, ENSG00000249996, ZNF608, CDC42SE2, SEPTIN8, GDF9, UQCRQ, SKP1, JADE2, TXNDC15, PCBD2, ENSG00000279799, FAM13B, ENSG00000246323, ENSG00000120709, CXXC5, PFDN1, ANKHD1, ANKHD1-DT, ANKHD1-EIF4EBP3, APBB3,
SLC35A4, MIR6831, TMCO6, IK, NDUFA2, MIR3655, HARS2, HARS1, RELL2, HDAC3, ARAP3, ENSG00000289478, PCDH1, DELE1, RNF14, NDFIP1, SPRY4, LINC01844, FGF1, SH3RF2, GRXCR2, GRPEL2, ENSG00000285736, PCYOX1L, ENSG00000253618,
TNIP1, ENSG00000289970, FAXDC2, THG1L, LSM11, CLINT1, AC025437.3, UBLCP1, ENSG00000288764, ADRA1B, PWWP2A, SH3PXD2B, NEURL1B, ENSG00000253445, ENSG00000289170, ENSG00000288737, KIAA1191, UNC5A, NSD1, CANX, MGAT4B, TBC1D9B, CNOT6, LINC01962, ENSG00000250222,
DUSP22, ENSG00000287265, FOXC1, MYLK4, LINC01011, ENSG00000271361, ENSG00000288612, TUBB2B, ECI2, ECI2-DT, AL136309.4, SSR1, RIOK1, CAGE1, SNRNP48, TXNDC5, BLOC1S5, BLOC1S5-TXNDC5, SLC35B3, ENSG00000285219, TFAP2A, TMEM14B, TMEM14B-DT, ENSG00000272162, MAK

Transcription factor: KLF5 (KLF transcription factor 5)
